Organism: Drosophila melanogaster
Source: FlyEnrichr
Each entry lists genes annotated to a Gene Ontology biological process.

elav, heph, Hrb27C, bru1, apt, BicC, cup, krimp (negative regulation of oskar mRNA translation (GO:0007319))
Ku80, Blm, Irbp, PolQ, Snm1, PolA1, EndoGI (double-strand break repair via nonhomologous end joining (GO:0006303))
Blm, Fancm, okr, mei-41, Marcal1, spn-A, spn-D, nbs (double-strand break repair via synthesis-dependent strand annealing (GO:0045003))
Abp1 (hth)
Bre1, Ubc6, Vps11, wcy, Kdm2 (histone ubiquitination (GO:0016574))
Fancl, Bre1, Pex12, CG7220, wcy, CG10254 (protein monoubiquitination (GO:0006513))
Bruce, mTor, Raf, rl, Nprl3, Nprl2, Ras85D, scny (negative regulation of macroautophagy (GO:0016242))
pain, Clic, lov, iav, CCDC151, pyx (negative gravitaxis (GO:0048060))
CG10226, Oatp58Dc, Mdr49, Mdr65, CG8028, Mdr50, MRP, CG30344 (renal tubular secretion (GO:0097254))
Pmvk, qless, Dhdds, Idi, Hmgcr, Mvk (isoprenoid biosynthetic process (GO:0008299))
Srp9, Sec61alpha, Sil1, Srp72, Sec61beta, Srp19 (SRP-dependent cotranslational protein targeting to membrane, translocation (GO:0006616))
CG10459, Dad, sax, sog, brk, Snoo, fuss (negative regulation of transforming growth factor beta receptor signaling pathway (GO:0030512))
ZnT41F, CG10505, ZnT35C, MtnE, ZnT33D (response to zinc ion (GO:0010043))
Grx1, Gclc, CG10505, MTF-1, MtnD, MtnE (response to copper ion (GO:0046688))
dom, CG10764, lwr, pxb, CSN5, mfas, heix (negative regulation of hemocyte proliferation (GO:0035207))
Hsp83, smp-30, CG10912, CG8778, Hsp26, Fst, CG13510, Hsp23 (cold acclimation (GO:0009631))
CG32110, pira, velo, Sumo, CR11023, Ulp1 (protein desumoylation (GO:0016926))
PolG2, Mpv17, mtDNA-helicase, Top3alpha, mtSSB (mitochondrial genome maintenance (GO:0000002))
rt, CG15483, CG9171, CG11149, tw, CG3253, CG15651, Dpm1 (protein O-linked mannosylation (GO:0035269))
betaggt-I, RabGGTa, Fnta, temp, Rep, RabGGTb (protein geranylgeranylation (GO:0018344))
SCCRO3, CG6966, SCCRO4, CG12084, Fem-1, Nedd8, SCCRO (regulation of ubiquitin-protein transferase activity (GO:0051438))
pira, velo, en, Sumo, hh, Ulp1 (central nervous system projection neuron axonogenesis (GO:0021952))
p120ctn, pira, velo, Prosap, Sumo, Ulp1 (dendritic spine morphogenesis (GO:0060997))
beta4GalT7, Csgalnact, sgl, GlcAT-I, oxt, Chsy, beta3GalTII (chondroitin sulfate biosynthetic process (GO:0030206))
scaf, Socs36E, Tak1, spdi, CG31406 (notum morphogenesis (GO:0048802))
CG4793, CG1572, CG13559, Galphaf, Ras85D (positive regulation of hemocyte proliferation (GO:0035208))
TAF1B, Myc, Tfb1, Polr1F, Coq2, Polr1H, Tif-IA, Polr1D (transcription from RNA polymerase I promoter (GO:0006360))
Dph3, CG3184, Dph5, Dph2, CG1578, Dph4 (peptidyl-diphthamide biosynthetic process from peptidyl-histidine (GO:0017183))
mms4, Blm, Brca2, Dna2, CG14803, Marcal1 (replication fork processing (GO:0031297))
car, Lamtor4, g, dor, stg1, p (protein localization to lysosome (GO:0061462))
CG1774, Hmgs, Dbct, scu, CG1638, CG6178, CG1635, CG13771 (acyl-CoA metabolic process (GO:0006637))
l(2)gl, crb, Tomosyn, rho-5, sel, Gtp-bp, wls, Gapvd1 (regulation of protein transport (GO:0051223))
pdgy, Acsl, BckdhB, CG6178, BckdhA (fatty-acyl-CoA biosynthetic process (GO:0046949))
rnh1, Trax, zuc, Rpp30, CG2145, Pop1, Rpp20, Dcr-2 (RNA phosphodiester bond hydrolysis, endonucleolytic (GO:0090502))
Diap2, hyd, Diap1, Ubr3, CG2924, sip3 (protein K48-linked ubiquitination (GO:0070936))
CG6878, CG14270, Tim10, Tim13, CG31229, CG34132 (protein import into mitochondrial inner membrane (GO:0045039))
shi, Snap25, Rab3GAP1, Rab3, Sap47, Dys, comt (regulation of short-term neuronal synaptic plasticity (GO:0048172))
CG33090, CG7997, betaGlu, CG5731, CG15117, Fuca (glycoside catabolic process (GO:0016139))
Tbp, CG34183, Ice1, Pbp49, Su(Tpl), Pbp45, Pbp95 (snRNA transcription (GO:0009301))
CG3632, PRL-1, Ptp61F, CG15528, Cdc14, Ptp52F, Lar, Ptp69D (peptidyl-tyrosine dephosphorylation (GO:0035335))

Collection: GO Biological Process 2018
